Organism: Mus musculus
Source: miEAA, miRTarBase mature

microRNAs (1):
- mmu-miR-181a-5p

microRNA set: Sema4c
